Organism: Homo sapiens
Source: PANTHER Pathway, Enrichment Map gene sets

Genes (30):
CALM1 CALML3 CNGA1 CNGA3 CNGB1 CNGB3 GNAT1 GNB1 GNB2 GNB4 GNB5 GNG10 GNG12 GNG13 GNG2 GNG3 GNG4 GNG5 GNG7 GNG8 GNGT1 GNGT2 GRK1 PDC PDE6A
PDE6B PDE6G RCVRN RGS9 RHO

Pathway: Heterotrimeric G-protein signaling pathway-rod outer segment phototransduction
Identifier: P00028
